Organism: Homo sapiens
Source: Probes & Drugs

Targets (6):
- PIP5K1C (phosphatidylinositol-4-phosphate 5-kinase type 1 gamma): inhibitor
- GAK (cyclin G associated kinase): biochemical pActivity 5.77
- COQ8A (coenzyme Q8A): inhibitor; biochemical pActivity 7.43
- STK16 (serine/threonine kinase 16): biochemical pActivity 6.51
- AAK1 (AP2 associated kinase 1): inhibitor; biochemical pActivity 6.13; cellular pActivity 6.43
- BMP2K (BMP2 inducible kinase): inhibitor; biochemical pActivity 7.7; cellular pActivity 5.72

Compound: UNC-AA-1-0017
